# PMC3074206-NIHMS251599-supplement-2.xls-up-regulated-Unnamed 7

Organism: Homo sapiens
Source: Enrichr library Rummagene signatures
Set type: gene sets mined from supplementary tables of open-access papers
Resource: https://rummagene.com/

Labelled up (145):
- ACTG2 (actin gamma 2, smooth muscle)
- ASF1B (anti-silencing function 1B histone chaperone)
- ATL3 (atlastin GTPase 3)
- BICC1 (BicC family RNA binding protein 1)
- BIRC5 (baculoviral IAP repeat containing 5)
- BTG4 (BTG anti-proliferation factor 4)
- C3 (complement C3)
- CBR3 (carbonyl reductase 3)
- CCN5 (cellular communication network factor 5)
- CD14 (CD14 molecule)
- CD93 (CD93 molecule)
- CDC42EP3 (CDC42 effector protein 3)
- CDC7 (cell division cycle 7)
- CDCA5 (cell division cycle associated 5)
- CDCA8 (cell division cycle associated 8)
- CDR2 (cerebellar degeneration related protein 2)
- CENPH (centromere protein H)
- CENPI (centromere protein I)
- CENPN (centromere protein N)
- CENPQ (centromere protein Q)
- CFP (complement factor properdin)
- CH25H (cholesterol 25-hydroxylase)
- CHI3L1 (chitinase 3 like 1)
- CHKA (choline kinase alpha)
- CHST7 (carbohydrate sulfotransferase 7)
- CHTF18 (chromosome transmission fidelity factor 18)
- CIAPIN1 (cytokine induced apoptosis inhibitor 1)
- CLSPN (claspin)
- COPG1 (coat protein complex I subunit gamma 1)
- COQ10B (coenzyme Q10B)
- CXCL1 (C-X-C motif chemokine ligand 1)
- CXCL10 (C-X-C motif chemokine ligand 10)
- CXCL2 (C-X-C motif chemokine ligand 2)
- CXCL3 (C-X-C motif chemokine ligand 3)
- CYP51A1 (cytochrome P450 family 51 subfamily A member 1)
- DDX46 (DEAD-box helicase 46)
- EDN1 (endothelin 1)
- EIF4E2 (eukaryotic translation initiation factor 4E family member 2)
- EMC2 (ER membrane protein complex subunit 2)
- EPS15 (epidermal growth factor receptor pathway substrate 15)
- F8A1 (coagulation factor VIII associated 1)
- F8A2 (coagulation factor VIII associated 2)
- F8A3 (coagulation factor VIII associated 3)
- FEN1 (flap structure-specific endonuclease 1)
- FGF7 (fibroblast growth factor 7)
- FGF9 (fibroblast growth factor 9)
- GAS6 (growth arrest specific 6)
- GCH1 (GTP cyclohydrolase 1)
- GCLM (glutamate-cysteine ligase modifier subunit)
- GEMIN6 (gem nuclear organelle associated protein 6)
- GINS3 (GINS complex subunit 3)
- GLE1 (GLE1 RNA export mediator)
- GRK5 (G protein-coupled receptor kinase 5)
- H1-2 (H1.2 linker histone, cluster member)
- H2AC21 (H2A clustered histone 21)
- H2BC11 (H2B clustered histone 11)
- H2BC13 (H2B clustered histone 13)
- H2BC5 (H2B clustered histone 5)
- HASPIN (histone H3 associated protein kinase)
- HCCS (holocytochrome c synthase)
- HGH1 (HGH1 cochaperone)
- HP (haptoglobin)
- HPR (haptoglobin-related protein)
- IGFBP2 (insulin like growth factor binding protein 2)
- IGFBP7 (insulin like growth factor binding protein 7)
- IL33 (interleukin 33)
- INTS11 (integrator complex subunit 11)
- IRAK2 (interleukin 1 receptor associated kinase 2)
- ITGA1 (integrin subunit alpha 1)
- LCN2 (lipocalin 2)
- LIG1 (DNA ligase 1)
- MAD2L1 (mitotic arrest deficient 2 like 1)
- MCM10 (minichromosome maintenance 10 replication initiation factor)
- MCM5 (minichromosome maintenance complex component 5)
- MEOX1 (mesenchyme homeobox 1)
- MID1IP1 (MID1 interacting protein 1)
- MMP13 (matrix metallopeptidase 13)
- MMP3 (matrix metallopeptidase 3)
- MTHFD1 (methylenetetrahydrofolate dehydrogenase, cyclohydrolase and formyltetrahydrofolate synthetase 1)
- MTMR3 (myotubularin related protein 3)
- NDC80 (NDC80 kinetochore complex component)
- NFKBIA (NFKB inhibitor alpha)
- NHP2 (NHP2 ribonucleoprotein)
- NOL10 (nucleolar protein 10)
- NOP56 (NOP56 ribonucleoprotein)
- NUDT19 (nudix hydrolase 19)
- NUP93 (nucleoporin 93)
- PBK (PDZ binding kinase)
- PCNA (proliferating cell nuclear antigen)
- PCOLCE2 (procollagen C-endopeptidase enhancer 2)
- PDGFRL (platelet derived growth factor receptor like)
- PLAC8 (placenta associated 8)
- PLK4 (polo like kinase 4)
- PLPP3 (phospholipid phosphatase 3)
- PLSCR1 (phospholipid scramblase 1)
- PMF1 (polyamine modulated factor 1)
- PMF1-BGLAP (PMF1-BGLAP readthrough)
- PMVK (phosphomevalonate kinase)
- POP5 (POP5 ribonuclease P/MRP subunit)
- PPBP (pro-platelet basic protein)
- PRF1 (perforin 1)
- PRMT5 (protein arginine methyltransferase 5)
- PTX3 (pentraxin 3)
- RAD1 (RAD1 checkpoint DNA exonuclease)
- RANGAP1 (Ran GTPase activating protein 1)
- RBL1 (RB transcriptional corepressor like 1)
- RHBDL2 (rhomboid like 2)
- RIPK2 (receptor interacting serine/threonine kinase 2)
- RNASEH2C (ribonuclease H2 subunit C)
- RPA2 (replication protein A2)
- RRM2 (ribonucleotide reductase regulatory subunit M2)
- RRP12 (ribosomal RNA processing 12 homolog)
- RSPO2 (R-spondin 2)
- S100A8 (S100 calcium binding protein A8)
- SAMHD1 (SAM and HD domain containing deoxynucleoside triphosphate triphosphohydrolase 1)
- SEMA3C (semaphorin 3C)
- SLC25A5 (solute carrier family 25 member 5)
- SLC2A6 (solute carrier family 2 member 6)
- SLC46A3 (solute carrier family 46 member 3)
- SLC7A2 (solute carrier family 7 member 2)
- SLCO2A1 (solute carrier organic anion transporter family member 2A1)
- SLIT2 (slit guidance ligand 2)
- SLPI (secretory leukocyte peptidase inhibitor)
- SMPDL3B (sphingomyelin phosphodiesterase acid like 3B)
- SNAPC4 (small nuclear RNA activating complex polypeptide 4)
- SNX7 (sorting nexin 7)
- SOD2 (superoxide dismutase 2)
- SPAG5 (sperm associated antigen 5)
- SPC25 (SPC25 component of NDC80 kinetochore complex)
- SPDL1 (spindle apparatus coiled-coil protein 1)
- SRM (spermidine synthase)
- SVEP1 (sushi, von Willebrand factor type A, EGF and pentraxin domain containing 1)
- TCF19 (transcription factor 19)
- TEC (tec protein tyrosine kinase)
- THAP3 (THAP domain containing 3)
- THBS1 (thrombospondin 1)
- THG1L (tRNA-histidine guanylyltransferase 1 like)
- TMED8 (transmembrane p24 trafficking protein family member 8)
- TMEM97 (transmembrane protein 97)
- TNFRSF12A (TNF receptor superfamily member 12A)
- TUBG1 (tubulin gamma 1)
- UBE2T (ubiquitin conjugating enzyme E2 T)
- WDR75 (WD repeat domain 75)
- ZXDA (zinc finger X-linked duplicated A)
- ZXDB (zinc finger X-linked duplicated B)

Study: PMC3074206
